Organism: Homo sapiens
Source: ScType database
Tissue: Pancreas

Expressed markers (3):
CD24, CD44, FLOT2

Cell type: Cancer stem cells, Pancreas
